# protein phosphorylation

Organism: Homo sapiens
Source: Harmonizome dataset GO Biological Process Annotations 2023
Set type: biological process
Association: gene-biological process associations from curated gene annotations
Measurement: association by literature curation

The process of introducing a phosphate group on to a protein. (Gene Ontology, GO_0006468)

Genes (501):
LATS2, SGK3, HTATIP2, WNK1, IKBKB, CDC7, AURKA, CHEK1, CDK14, PAK1, MAP4K4, LCK, TAF7, MAPKAPK2, ILK, TAF5, CDK20, TAF6, AKT3, MEX3B, YWHAZ, BMPR1A, COPS8, PDGFRB, DCLK1,
SRPK1, MARK4, LIMK2, NEK10, PRKACB, AMH, PDK1, PRKACA, MAPK10, CDCA8, LYN, DYRK3, GSK3A, PIK3R4, STK36, IGFBP3, NTRK2, PRKAG1, IRAK1, HASPIN, CDKL5, PEAK1, MKNK2, BMP10, MAPK12,
WNK3, RNASEL, ULK3, SIK2, SRC, PRKAB1, FLT3, PRKAG2, JAK3, PICK1, MARK1, MYLK3, NEK6, TLR2, CDKL4, SRPK3, TGFBR2, EFEMP1, MAP3K7, CSNK1A1, PRKD1, NEK4, STK38, RPS6KA1, PRKX,
STK10, TGFB2, PTK6, PRKG2, MARK2, ALK, TLR7, PKN3, TAOK1, BIRC5, EPHA3, CAMK1G, DYRK2, CLSPN, MAST3, FGFR1, JAK2, FAM20A, EIF2AK3, EPHB1, FGFR3, LATS1, PRKCA, ACVR1C, FGR,
EPHA10, CDK8, MAPK14, KIT, TAF3, CAB39, PIM3, CREB1, CCNE1, MAP4K2, ERG, MAPK9, ATM, CSNK1E, MYO3A, CTSG, CAMK2D, MAPK15, ROS1, VRK1, PRKCD, PAK6, CILK1, DDR1, EPHB3,
MYOD1, CTBP1, STK4, STK38L, PLK2, NEK2, MAPK6, ABI3, COPS2, MAP4K5, CHEK2, DCLK3, PIK3C3, FASTK, PRRT1, AURKC, VRK2, MAPK13, EPHA1, BLK, DDR2, OXSR1, CDK16, PAK2, TSSK3,
RSKR, ADM2, ATP13A2, CLK2, ABI2, HIPK4, BMP2, GLYCTK, STK11, TAF13, PKN1, PXK, PIK3CD, TAOK3, WNT11, EPHB6, PRKAA1, PRKCI, USP15, DAPK1, IKBKE, SBK1, ULK1, TLR3, BCKDK,
TAOK2, GRK6, CDK6, MKNK1, STK32A, CSNK2A1, CDK15, COQ8B, ATG13, EIF2AK4, MAP3K9, PLK1, MAP3K13, ROCK2, PDK3, IP6K3, RUNX3, BMPR2, PNCK, CSNK1G3, CDK5, TTK, CSNK2A2, BRD2, BECN1,
CAMK2A, MAK, MAST4, ERN2, MAPK8, ERBB2, STRADA, MORC3, MAP3K6, BMP4, KDR, MAP3K12, STK17B, DGKQ, NEK3, APP, BMPR1B, FAM20B, WNK4, SNRK, TNKS, RIOK2, RICTOR, CHUK, MOS,
CAMKK2, ADAM10, PPP4R1, SMAD2, MARK3, PAK4, INSR, MAP3K10, TBP, GDF7, EPHA6, GRK5, GRK3, PRKAA2, MYO3B, ERC1, CDK12, STRADB, GDF2, LMTK2, ATG101, PKDCC, CLK3, CDK19, PRKAG3,
FLT4, ILF3, LTK, BRSK2, MAST1, HIPK2, EPHA8, BRSK1, ACVR2B, EPHB2, EEF2K, CDK3, CCL11, PIM1, LIMK1, DAPK2, STK26, BTK, PRKCH, MAP3K1, NEK11, SRPK2, EPHA4, FGFR2, MINK1,
AMHR2, NTRK1, STK39, TTBK2, TRIB1, CSK, HCK, CDK1, MAP3K20, MASTL, TBK1, MAP2K1, RARA, PRKCQ, CAD, PRKDC, ATR, GDF6, PDPK1, TLK1, HCST, TAF8, SIK3, AURKB, GMFG,
CDK5R1, STK24, TESK2, CSNK1D, DMPK, STK16, FGFR4, NEK1, PKD1, TAF12, NEK7, FLT1, CDC25B, PDGFB, STK25, PDGFRA, MTOR, LRRK2, CSF2RB, BRAF, ATG14, CDK11A, TSSK6, DYRK4, INSRR,
TEK, CSNK2B, EPHA5, PRKCG, PRKG1, TOP1, TLR9, INCENP, ULK2, RPS6KA3, TAF9, ZAP70, MAP3K21, NUAK2, COQ8A, MUSK, ERBB4, TNNI3K, MELK, TRIB2, RB1CC1, DAB2IP, CSNK1G2, UHMK1, PRKD2,
GRK7, PRAG1, TAF10, HIPK3, PRKCE, FNIP2, CSNK1G1, NIM1K, RPS6KA4, PLK4, MAPKAPK5, LRRK1, TNK1, SRMS, EPHB4, TLR4, GMFB, CDK11B, TGFB1, MAPK3, MAP3K11, CDK10, JAK1, CAMK4, GAS6,
ERN1, CDC42BPB, CDKL2, AAK1, TGFBR3, ACVRL1, MAP4K1, FER, ROCK1, CCL2, TYRO3, AKT1, CDC42BPA, ACVR2A, BIRC6, EGFR, CSF1R, DYRK1A, UVRAG, LIPE, SYK, CAMK1D, PAK3, GRK1, CDK2,
TTBK1, MAML1, SMAD7, PDK4, CSNK1A1L, PPP3CB, HIPK1, RIPK1, MAPKAPK3, FYN, CDK17, CCNT1, TAF2, ACVR1, MAST2, CDC42BPG, TAF4, PRKACG, CSF2RA, RELN, RIPK3, CRIPTO, CLK4, CAMKV, TAF1,
SMG1, STK32B, GRK4, EIF2AK2, PTK2, GPI, FAM20C, PIM2, PCK1, CSF2, PRKCZ, ABL1, CSNK2A3, MAP3K3, PASK, WHR1, PTK2B, GRK2, PRDX4, ATF2, CAMK1, STK3, CLK1, MAP4K3, ABL2,
PKN2, TAF4B, RPS6KA5, CDK4, WNK2, PRP4K, TLK2, SGK2, DAPK3, MAPK1, BMX, AKT2, MAP3K5, DYRK1B, STK17A, LMTK3, IRAK3, PTPN6, TNIK, CDKL3, PBK, EPHA7, CDKL1, PEAK3, RYK,
STK32C, NUAK1, SIK1, ACVR1B, CAMK2B, TAF11, GSK3B, TP53RK, SGK1, PRKAR1B, FES, VRK3, MYLK2, TBCK, TGFBR1, TSSK2, CDK18, PDK2, TXK, IGF1R, RPS6KB1, PINK1, CDK9, PRKCB, TSSK1B,
STK33

Link: http://amigo.geneontology.org/amigo/term/GO_0006468
